microRNA set: GO0030672 synaptic vesicle membrane
Species: Rattus norvegicus
Database: miEAA, miRWalk GO mature

microRNAs (14):
- rno-miR-24-3p
- rno-miR-292-5p
- rno-miR-485-5p
- rno-miR-290
- rno-miR-7a-5p
- rno-miR-29c-3p
- rno-miR-30e-5p
- rno-miR-29a-3p
- rno-miR-497-5p
- rno-miR-29b-3p
- rno-miR-327
- rno-miR-30a-5p
- rno-miR-181a-5p
- rno-miR-298-5p
